Gene set: mmu-miR-541
Species: Mus musculus
Database: Enrichr library TargetScan microRNA 2017
Set type: predicted targets of a microRNA
Resource: http://www.targetscan.org/

Genes (1607):
2900026A02Rik 4933427D14Rik Aacs Aadacl3 Aak1 Abca13 Abcb8 Dcc Abhd13 Abhd2 Abl2 Ablim2 Acox1 Acp3 Acsl6 Acss3 Actbl2 Actn2 Actr2 Acvr1b Acvr1c Acvr2b Adam12 Adam19 Adam22
Adamts10 Adamts15 Adamts4 Adarb1 Adarb2 Adck1 Adcy2 Adcy6 Adcyap1r1 Adgra1 Adgra2 Adgrd1 Adgrg2 Adgrl1 Ado Adra1d Adra2b Adrb1 Aff1 Aff2 Afg2a Ago4 Agps Aif1l Ak1
Ak5 Alb Aldh1l2 Aldh6a1 Alkbh1 Amer1 Amigo1 Amigo3 Ammecr1l Amot Amotl2 Ank2 Ankib1 Ankmy2 Ankrd13a Ankrd34c Ankrd50 Ankrd52 Anks1b Ano10 Ano5 Ano7 Antxr1 Antxr2 Anxa9
Ap1b1 Apba1 Apbb3 Apcdd1 Appbp2 Aqp4 Aqr Arfgef2 Arglu1 Arhgap12 Arhgap20 Arhgap26 Arhgap32 Arhgap33 Arhgef11 Arhgef18 Arhgef26 Arhgef33 Arhgef6 Arhgef7 Arid2 Arih1 Arih2 Arl3 Arl4a
Arl4c Arnt2 Arrb1 Arsj Asb2 Asb9 Ascc3 Atg7 Atg9a Atg9b Atp10b Atp1b2 Atp1b4 Atp5if1 Atp6v1g2 Atp7b Atpaf1 Atrnl1 Atrx Atxn3 Atxn7 AU040320 Aurkc B3galt1 B4galnt1
Baalc Bach2 Baz2a Bbx Bcl2l11 Bcl7a Bcl9l Bcorl1 Bcr Bean1 Bet1l Bhmt Bicdl1 Bivm Bmp2 Bmpr2 Bnip3l Bok Bola3 Brpf3 Bsdc1 Btaf1 Btbd1 Btbd9 Btn1a1
Bub3 C11ORF95 C11ORF98 C14ORF119 C14ORF93 C15ORF40 C16ORF52 C17ORF102 C18ORF63 C1ORF116 C1ORF226 C1qtnf1 C2cd2 C2ORF42 C3ORF38 C3ORF62 C4ORF26 C5ORF51 C6ORF10 C6ORF223 C7 C7ORF73 C8ORF44 C8ORF82 C9ORF47
Cab39 Cabp5 Cabp7 Cacna1e Cacnb1 Cadps2 Caln1 Camk1g Camk2a Camk2d Caml Camsap1 Camta1 Caprin1 Capstert Carf Carhsp1 Cask Cbln2 Cbx5 Cbx7 Cc2d1b Ccbe1 Ccdc141 Ccdc148
Ccdc170 Ccdc42 Ccdc60 Ccdc68 Ccdc86 Ccn2 Ccndbp1 Ccnf Ccnq Ccr2 Cd164 Cd177 Cd200 Cd2ap Cd300lg Cd4 Cd44 Cd48 Cd6 Cd93 Cd99l2 Cdc23 Cdc42bpa Cdc42ep3 Cdc73
Cdh12 Cdh6 Cdk18 Cdk19 Cdkn2b Cds2 Cdv3 Cebpa Celf1 Celf2 Celf3 Celf5 Cep120 Cep170b Cep68 Cep76 Cert1 Cfap44 Cfap97 Cfl2 Cfp Chad Chd2 Chd3 Chd7
Chd8 Chic1 Chl1 Chrdl1 CHRFAM7A Chrna2 Chrna5 Chrna7 Chrng Chtf8 Clcc1 Cldn1 Cldn12 Cldn2 Cldnd1 CLLU1 Clmn Clptm1l Clrn1 Cmpk1 Cnih1 Cnih2 Cnksr1 Cnksr2 Cnnm1
Cnot2 Cntn1 Coa5 Col26a1 Col4a4 Copg1 Coq7 Coro2a Cpa4 Cpeb2 Cpeb4 Cplx3 Cpne3 Cpsf7 Cpt1a Creb1 Creb5 Crebbp Crem Cripto Crtac1 Crtc3 Cryba1 Cryl1 Csdc2
Csf1 Csnk1a1 Csnk1g1 Csrnp3 Cst9 Ctf1 Ctnnd2 Ctsc Cul4b Cux1 Cyb561 Cyb561d1 Cyb5d1 Cygb Cyld Cyp26a1 Cyth1 Cyth2 Cyth3 Dach1 Dagla Dcaf12 DCANP1 Dclk1 Dctn4
Dcun1d5 Ddi1 Ddn Ddt Ddx41 Ddx46 Ddx52 Dennd1b Dhcr24 Dhdds Dhrs4 DHRS4L1 DHRS4L2 Dio2 Dip2c Disc1 Disp2 Disp3 Dleu7 Dmbx1 Dmrta2 Dmwd Dnaaf5 Dnajb1 Dnajb12
Dnajc12 Dnajc16 Dnajc18 Dnajc27 Dnajc5g Dnal1 Dnm3 Dok6 Dpf3 Dpt Dpy19l3 Dpysl3 Drc10 Drd2 Dtd2 Dtx4 Dus4l Dusp16 Dusp19 Dvl2 Dvl3 Dzip1 E2f1 Eaf1 Eef2k
Eepd1 Efemp1 Efhc1 Efhd2 Efna5 Efnb1 Efnb2 Egfl7 Eif3j1 Eif4e Eif5a2 Elavl1 Elavl2 Elf3 Elk4 Elmo1 Emd Emp2 Emsy En2 Eno1 Enpep Enthd1 Entpd1 Entpd3
Entrep1 Entrep2 Epb41l1 Ephb4 Epn2 Erbb4 Ercc8 Ereg Erg Ergic1 Erp27 Esco2 Esr1 Esrrg Esyt2 Esyt3 Ets1 Exoc7 Exph5 Eya3 Fads1 Faf2 Fam107b Fam114a1 Fam124a
Fam131b FAM133A Fam13a Fam13b Fam216b Fam217b Fam222a Fam76b Fam89b Fancf Far1 Fastkd2 Fat2 Fat3 Faxc Fbln1 Fbln2 Fbxl22 Fbxo27 Fbxo32 Fbxo33 Fbxw7 Fcer1a Fcho2 Fcna
Fcrla Fev Fgd1 Fgd4 Fgf1 Fgf11 Fgf12 Fgf2 Fgf7 Fhdc1 Fibcd1 Fibin Filip1l Fktn Flt4 Fmn1 Fmnl3 Fnip2 Folh1 Foxj2 Foxj3 Foxn3 Foxn4 Foxp4 Frem1
Frrs1 Frs2 Fscb Fshb Fstl4 Fxr1 Fyco1 Rufy3 Fzd3 Fzd4 G2e3 Gab1 Gabarap Gabbr2 Gabrb3 Gabrg3 Gad1 Gadd45b Galnt10 Galnt16 Galnt2 Galnt4 Garin4 Gart Gas7 Gask1b
Gcc2 Gcna Gdap1 Gdap2 Gdnf Gfra2 Ggps1 Gipc3 Gja5 Gjb4 Gk5 Glcci1 Gli3 Glipr1l2 Glyatl3 Glyctk Cycs Gnai1 Gnai3 Gnal Gnao1 Gng4 Gnrhr Golph3l Gp1ba
Gpa33 Gpc6 Gpr158 Gpr161 Gpr173 Gpr34 Gpr63 Grhl1 Gria4 Grik3 Grin2a Grip2 Grk2 Grk3 Grk6 Grm1 Grm7 Gskip Gstm1 Gtf2h5 Gtf3c2 Gtf3c4 Gxylt2 H1f10 H2ax
H2bc21 H3f3b Habp4 Hapln1 Hapln3 Hbs1l Hcar1 Hccs Hcn1 Hdac9 Hdhd2 Hdx Heatr1 Hebp1 Hemk1 Hibadh Hif3a Hipk2 Hira HIST2H4A HIST2H4B Hmbs Hmga2 Hmgb1 Hmgxb3
Hnmt Hnrnpd Hnrnpu Hnrnpul2 Hoga1 Hoxa11 Hoxa13 Hoxa3 Hoxa7 Hoxb9 Hoxc11 Hoxd10 Hoxd11 Hpcal4 Hs3st4 Hs6st1 Hs6st2 Hsf1 Hspa12a Hycc2 Hydin Dap Idh3g Ids Igdcc3
Igf1 Igf1r Igf2 Igf2r Igfbp2 Igsf9b Ikzf1 Ikzf2 Ikzf5 Il10ra Il13 Il17ra Il1rap Ilk Immt Inava Inhbb Ints6 Ipo9 Iqck Iqsec1 Irag1 Irak1 Irf4 Irs1
Irs2 Ism2 Itga11 Itgb8 Itpripl2 Jak2 Jazf1 Jcad Jph2 Jph4 KAAG1 Kank4 Kansl1 Kash5 Kat2a Kazn Kbtbd11 Kbtbd3 Kcna1 Kcne5 Kcng4 Kcnj10 Kcnj13 Kcnj2 Kcnk1
Kcnma1 Kcnmb1 Kcnmb2 Kcnn3 Kcnq3 Kdm5b Kdm5d Kdm7a Khdrbs3 KIAA1324L KIAA2026 Kif11 Kif16b Kif5b Kif5c Klf12 Klf13 Klf9 Klhdc8a Klhl18 Klhl23 Klhl24 Klhl26 Klhl28 Klhl29
Klhl35 KLLN Kmt2a Kmt2c Kmt2b Kmt5c Kng1 Kpna1 Kpna6 Krt26 Krt5 Krt77 KRTAP10-12 KRTAP13-2 Krtap19-3 KRTAP2-2 Krtap4-7 Krtap4-8 Krtap4-9 Krtap5-5 Ksr2 Ky Lamc2 Lamc3 Lamp2
Larp1 Lasp1 Lbh Lbr Ldlrad4 Lefty1 Lepr Letm1 Lgalsl Lgi2 Lima1 Limk1 Limk2 Liph Lmod1 Lmod3 Lmtk2 Lonp2 Lox Lpar5 Lpp Lrch1 Lrp11 Lrp6 Lrrc10b
Lrrc15 Lrrc19 Lrrc20 Lrrc26 Lrrc58 Lrrc8b Lrrk1 Lsm10 Ltbp2 Ltbr Lynx1 Lypla1 Lyrm1 Lysmd3 Lzts3 Macroh2a1 Maf1 Mafg Magix Maml1 Man2a1 Map2k7 Map3k13 Map3k3 Map4
Map4k4 Mapda Mapk1 Mapk4 Mapk6 Mapkbp1 Marchf1 Marveld1 Masp1 Mat2a Mbd4 Mbd5 Mbl2 Mbnl1 Mbnl3 Mboat2 Mboat7 Mctp1 Mcts1 Med23 Medag Megf10 Meis1 Men1 Mettl9
Mfap4 Mgrn1 Mical3 Mien1 Mindy1 Mipol1 Mkln1 Mlec Mlst8 Mmab Mmp13 Mmp24 Mn1 Mob1b Mob4 Mon1b Mon2 Mpi Mpzl1 Mrm2 Mro Mrpl13 Mrpl30 Ms4a8a Mtdh
Mthfr Mthfs Mtmr9 Mtss1 Mtx3 Muc5b Muc6 Mvb12b Mxi1 Mxra7 Mybl1 Myd88 Mynn Myo1c Mypn Myrf Myrip Myzap N4bp1 N4bp2l2 Naa50 Naalad2 Nab1 Nabp2 Nacc1
Nacc2 Nalf1 Nalf2 Napb Napg Nat14 Nbeal1 Nbeal2 Ncam2 Ncdn Ncf1 Nckap5l Nckipsd Nde1 Ndfip1 Ndor1 Ndrg4 Ndst1 Ndufaf4 Ndufb8 Ndufs1 Nebl Negr1 Neil1 Nes
Neto1 Neurl1b Neurod6 Neurog3 Nexmif Nfasc Nfat5 Nfatc4 Nfia Nfx1 Nfyb Nhsl1 Nin Nipa1 Nipal4 Nkain2 Nkx2-3 Nkx3-1 Nlrc5 Nme9 Nnmt Nob1 Nod2 Nos1ap Notch4
Npas3 Npc1 Nploc4 Cnp Npr3 Nptx2 Nptxr Nr0b2 Nr2c2 Nr3c1 Tec Nras Nrbp2 Nrcam Nrg1 Nrk Nrm Nrsn1 Nrxn1 Nrxn3 Nsd1 Nsd3 Nsf Nsg2 Nsrp1
Nsun4 Nsun7 Nt5c2 Ntm Ntng1 Ntrk2 Ntrk3 Nudt2 Nufip2 Nup62cl Nwd1 Nyx Oas2 Obscn Obsl1 Odad1 Odf2 Olfml2a Onecut2 Ophn1 Opn3 Oprk1 Oprm1 Orc2 Osr1
Osr2 Otc Otop2 P2ry2 Pacs1 Pacs2 Pafah1b1 Pak2 Pak3 Pakap Palm Pank3 Paqr5 Paqr8 Pard3b Parg Parp12 Parp14 Parvg Patj Pax4 Pax7 Pbx1 Pbxip1 Pcbp4
Pcdh11x PCDH11Y Pcdh12 Pcdh15 Pcdh19 Pcdhga1 Pcdhga10 Pcdhga11 Pcdhga12 Pcdhga2 Pcdhga3 Pcdhga4 Pcdhga5 Pcdhga6 Pcdhga7 Pcdhga8 Pcdhga9 Pcdhgb1 Pcdhgb2 PCDHGB3 Pcdhgb4 Pcdhgb5 Pcdhgb6 Pcdhgb7 Pcdhgc3
Pcdhgc4 Pcdhgc5 Pclo Pcp4l1 Pcsk2 Pdc Pdcd6 Pde10a Pde1a Pdgfd Pdk3 Pdlim5 Pdp2 Pdzd11 Pdzd2 Peg3 Pepd Perp Pex26 Pfkfb4 Pglyrp1 Pglyrp4 Phc3 Phf12 Phf21b
Phka1 Phka2 Phlpp2 Phox2a Pias3 Pigm Pigt Pik3r1 Pik3r3 Pitpna Plagl2 Plcb3 Plcxd3 Plekha7 Plekha8 Plekhb1 Plekhb2 Plekhg7-ps1 Plekhh1 Plekhm3 Plekho2 Plekhs1 Plpbp Plpp5 Plxna1
Plxna4 Plxnb3 Pmepa1 Pnma3 POC1B-GALNT4 Podxl Polr3gl Pom121 POM121C Pou2f1 Ppara Ppargc1b Ppbp Ppfia1 Ppfia3 Pphln1 Ppib Ppie Ppm1f Ppm1k Ppm1l Ppp1r16b Ppp1r26 Ppp2r1b Ppp3r2
Ppp6c Ppp6r1 Prdm10 Prdm2 Prdm8 Prelp Prepl Prf1 Prickle2 Prkacb Prkag1 Prkar1b Prkar2b Prkca Prkcb Prkce Prkcq Pkd2 Prkd3 Prlr Prmt9 Prpf40a Prrg4 Prss33 Prtg
Prune2 Prxl2b Psapl1 Psd3 Pskh1 Psors1c2 Ptch1 Pter Ptgr3 Ptgs1 Ptp4a2 Ptpn11 Ptpn14 Ptpn9 Ptpre Ptprm Ptprt Pttg1ip Purg Pus3 Pxmp4 Pxn Qars1 Qrich2 Qrsl1
Qtman R3hdm2 Rab10 Rab11fip2 Rab11fip3 Rab11fip5 Rab14 Rab31 Rab34 Rab3b Rab3gap2 Rab3ip Rab40c Rab4a Rab6a Rabgef1 Rad18 Ranbp10 Rap2b Rapgef6 Raph1 Rasa3 Rasgrp1 Rassf6 Rbbp9
Rbm11 Rbm14 Rbm20 Rbm39 Rbm41 Rbms2 Rbmx2 Rc3h1 Rcbtb1 Rcc2 Rcor1 Rcor3 Rdh11 Reep3 Relt Repin1 Reps2 Ret Rev1 Rexo1 Rfx1 Rfx7 Rgma Rgs6 Rhobtb3
Rhod Rhoq Ric3 Rin2 Rassf4 Rnd3 Rnf141 Zfp36 Rnf144b Rnf168 Rnf185 Rnf186 Rnf222 Rnf24 Rnf38 Rnft2 Ro60 Robo1 Rora Rorc Rpgrip1l Rpp30 Rprd1a Rprd2 Rps6ka2 Rps6ka3 Rps6ka4
Rps6kb1 Rreb1 Rsrc1 Rtl4 Rubcn Rubcnl Rufy2 Runx1 Runx1t1 Runx2 S100a16 Samd4b Samd8 Sap30l Sarm1 Sash1 Sbno1 Scg3 Sclt1 Scml2 Scml4 Scn2a Scn4a Scn9a Scrt1
Scrt2 Sdc3 Sdhaf1 Sdk2 Sec14l2 Sec63 Sel1l Sele Sema3d Sema4b Sema5a Septin11 Septin8 Serp1 Serpina5 Sestd1 Setd1b Setd7 Sez6l Sf3b3 Sfrp2 Sfrp5 Sftpb Sgcd Sgms2
Sgpl1 Sgsm2 Sh2d1a Sh2d4b Sh3bp2 Sh3d19 Sh3tc2 Shank2 Shisa5 Shisa6 Shisa7 Shisal2b Sik2 Sirpa Six3 Ska2 Slc10a2 Slc11a2 Slc12a6 Slc16a2 Slc17a4 Slc17a8 Slc18a3 Slc1a1 Slc1a2
Slc22a23 Slc23a1 Slc24a3 Slc24a4 Slc25a23 Slc25a36 Slc25a53 Slc26a2 Slc26a8 Slc2a12 Slc34a1 Slc35f6 Slc35h1 Slc36a1 Slc39a14 Slc45a2 Slc46a3 Slc4a4 Slc5a3 Slc6a6 Slc7a11 Slitrk1 Slitrk4 Smad2 Smad4
Smad9 Smarcc1 Smarcc2 Smco3 Smim12 Smim3 Smpd3 Snap25 Sned1 Snph Sntb2 Snx20 Snx27 Sorbs1 Sos1 Sostdc1 Sox12 Sox8 Spag9 Spata18 Spata2 Spata2l Spns2 Spns3 Spock2
Spock3 Spred2 Sprr1a Spry3 Sptlc2 Src Srcin1 Srek1ip1 Srf Srgap2 Srrm4 Srsf10 Ssna1 Ssr1 Sstr1 Ssx2ip St13 ST20-MTHFS St6gal2 St7l St8sia4 Stac Stac2 Stard13 Stat3
Stc1 Stk10 Stk16 Stk3 Stk32b Stk35 Stk36 Stn1 Stom Ston1 Strbp Stum Stx17 Stx6 Stx7 Styx Sugp2 Sulf2 Sumo3 Sv2a Sv2b Syde1 Syk Syn1 Syngr3
Synj1 Synpo Syt11 Syt12 Syt7 Tacc1 Taf2 Taf4 Tafa1 Tanc1 Tanc2 Taok1 Taok3 Tbc1d14 Tbc1d19 Tbc1d9b Tbl1xr1 Tbx2 Tcf12 Tcf4 Tcf7 Tcirg1 Tead1 Tecpr1 Tef
Tent5c Terf2 Tet2 Tex19.1 Tex22 Tfap2c Tfe3 Tgfbr1 Tgfbr3 Thap12 Thrb Thsd4 Thtpa Timp3 Tkfc Tlcd5 Tle4 Tll1 Tll2 Tln2 Tlr8 Tm9sf3 Tmcc1 Tmem120b Tmem132d
TMEM155 Tmem164 Tmem186 Tmem201 Tmem229b Tmem263 Tmem268 Tmem51 Tmem63c Tmem64 Tmem82 Tmem86a Tmem8b Tmod2 Tmod4 Tmprss11d Tmt1a Tnfrsf1b Tnfrsf25 Tnfsf15 Tnks2 Tnni1 Tnrc6b Tns4 Tollip
Tor1aip2 TP63 Tpi1 Tprg1 Traf4 Trank1 Trappc13 Trat1 Trdn Treml4 Trim14 Trim25 Trim44 Trim66 Trim67 Trip11 Trip6 Trp53inp2 Trp53rkb Trpc5 Trps1 Tsc1 Tshz2 Tslp Tstd2
Ttc9 Ttf2 Ttyh3 Tulp4 Tusc3 Txlna Txlnb Txnl4b U2surp Uba6 Ubald1 Ubap2l Ube2f Ube2n Ube2w Ube3a Ubl3 Ubn1 Ubn2 Ubox5 Ubr3 Ubxn10 Ubxn2a Ugt3a1 Ulk2
Unc119 Unc5c Unc5cl Unk Uqcr10 Uqcrb Uqcrq Uroc1 Ush1c Ush2a Usp14 Usp15 Usp31 Usp45 Utp11 Vac14 Vamp1 Vamp4 Vamp8 Vat1 Vcl Vcpip1 Vdr Veph1 Vgll3
Virma Vps13a Vps13b Vps13c Vps53 Vrk3 Vstm2l Vtcn1 Vwa5a Vwc2 Wars2 Washc4 Wdfy1 Wdr1 Wdr26 Wdr4 Wdr41 Wdr72 Wdr77 Wdr81 Wfdc1 Wipf2 Wipf3 Wnk1 Wnt11
Wnt5a Wnt7b Wwc2 Xirp1 Xk Xpnpep3 Xpo4 Xylt1 Yap1 Yars1 Yes1 Ykt6 Ypel1 Ypel2 Ythdf1 Zbtb21 Zbtb39 Zbtb4 Zbtb41 Zbtb44 Zbtb47 Zbtb8b Zc2hc1c Zc3h4 Zc3h6
Zc3hav1 Zc4h2 Zdhhc15 Zdhhc20 Zdhhc21 Zdhhc8 Zeb2 Zfand2b Zfat Zfhx3 Zfhx4 Zfp106 Zfp14 Zfp143 Zfp148 Zfp341 Zfp445 Zfp524 Zfp541 Zfp579 Zfp592 Zfp609 Zfp618 Zfp629 Zfp641
Zfp661 Zfp668 Zfp687 Zfp697 Zfp704 Zfp740 Zfx ZFY Zik1 Zkscan1 Zkscan7 Zkscan8 Zmat3 Zmiz1 Zmynd11 ZNF248 ZNF25 ZNF275 ZNF292 ZNF324 ZNF324B ZNF398 ZNF781 ZNF831 ZNF862
Zpbp2 Zscan25 Zscan29 Zzz3
